Organism: Mus musculus (genes given as human orthologs)
Source: Harmonizome dataset Allen Brain Atlas Adult Mouse Brain Tissue Gene Expression Profiles
Set type: tissue
Association: gene-tissue associations by differential expression of gene across tissues
Measurement: gene expression by in situ hybridization

High expression (598):
OR2AG1, GNA12, PTGES3L, H1-6, MYBL1, C17orf67, ADNP2, TRDMT1, DYNC2I1, SCRN3, SASH3, DSCC1, IL18R1, SLC14A2, NKAPL, MRPL48, RAB3D, OXCT1, PALS1, EID1, AGXT2, SRP68, VPS13A, FGF5, IKZF2,
SHB, PPIF, GNL1, ITGAL, DOC2A, ZRANB3, ZNF569, SMYD5, FCGBP, CD79B, FNDC4, CLK3, GRK6, VGF, CENPB, NEMP1, FOXR2, TRIB1, PCDHGB3, ERCC1, KIF26A, TOGARAM1, TESMIN, NR0B1, CCN1,
SACK1F, MAPK10, ELL2, NRXN1, PEX11A, SIN3A, CDH12, PDLIM1, LPCAT4, TDRD5, GJD3, MNT, PHF21B, CHRNA9, IGSF6, GLP2R, MRGPRX1, IL17A, IGSF9B, RHOBTB2, ATP12A, NUP160, TPH1, CEND1, SCAMP5,
APBB1IP, SBK3, ARL16, BTNL2, SPRED2, SHMT2, NDFIP2, CSTA, MTERF2, MARCHF9, SYPL2, OR10J5, ELP5, POP7, ZSCAN5B, HOGA1, MYL4, PIM3, JADE3, CCDC12, DIAPH3, ZNF226, POLR2G, GPI, PLA2G12A,
FPGT, MTF2, ELP6, STEEP1, ARV1, CAMK1G, RBM48, SLC25A53, RELL1, PRRG4, PLCL2, CNKSR1, ARFGEF1, PPP4R2, GABRP, ATP2C1, KLF9, SF3A3, HSF1, NAPB, C14orf93, PIAS2, TG, TAS2R13, IER5,
OR10A2, HERC4, UNC50, ATF7, GRAMD1B, ABCB6, JCAD, TMEM82, ADAMTS7, RNF8, RAB5IF, SACK1A, BCL7A, TRAPPC6A, GADD45B, RTBDN, DNAJC28, MADD, LIMCH1, CHAC2, RILPL2, RAB11FIP4, LOC102723903, NECAP2, DHH,
GATD1, FGF23, FBRSL1, ATP2A2, ADNP, SCGB1A1, TTBK1, ETV2, TRA2A, FLAD1, TNPO2, TUFT1, SH3GL2, ACOT9, TAS2R40, CEACAM19, TPD52, SRPK2, CCDC166, ZNF335, DPEP2, CCDC90B, SYP, WDR45B, CDH19,
CREBBP, KRT80, TANGO2, C6orf120, TIMMDC1, INTS15, STX1B, ADAM15, FGG, PPID, UBE2I, WDR86, VIPR1, A1CF, ARC, OR5A1, BARX1, CYFIP2, ZDHHC18, GNAZ, TRIM54, OR2C1, AIFM1, HMGCR, PAMR1,
LAMC2, MEIOB, NR4A3, MYLIP, TLE4, ENAM, IGFBP4, FAM3C, WBP11, KBTBD2, GALNT9, CLDN19, UPB1, PROCR, SLC30A8, LRATD2, AK1, GDAP1L1, C1orf56, DUSP3, OR4N5, PRICKLE1, KCNN4, LOC101929327, RNFT2,
BTBD8, SLC50A1, TDRD9, GLMN, ARHGAP1, DCBLD2, TICAM2, SSTR4, ADPGK, WDR5, FANCD2OS, NR3C2, KPNA3, TAF5L, ARL13B, LAMTOR1, PGM2L1, BCL2L14, CDIPT, SHARPIN, FAM20A, PTPN20, PGGHG, TTC13, TBR1,
TRIM32, PTEN, CGGBP1, MEF2D, PLEKHG5, PTPMT1, UBE2B, PTPRS, MYL1, ST6GALNAC6, PFKP, POLR2E, TLE1, FBH1, GZMA, ETV5, TIMM10B, MYLK3, EYA2, CYB561, MGRN1, KDELR1, DENND5B, NPTX2, ADD1,
PALS2, PLPBP, WFIKKN2, DTL, ZMIZ2, ZFAND4, RGS12, CCDC28A, CD163, TCAP, DCLRE1A, ZIC4, SOAT2, CCDC80, NUDT5, EPHB6, CLOCK, MRPL53, MSRB1, GK5, ATPAF2, PQBP1, CDC42SE1, CDC26, TMEM200A,
PRELID1, SLFN5, CORO1A, GRAP, RHBDL2, GALE, HAUS3, SCARF1, CACNB1, SOX18, PSMC3IP, POLG, GON4L, GPATCH8, ZMYND8, SCN2A, G3BP2, PIERCE1, UGT3A1, MS4A2, RDM1, APBA2, SCN1B, POLRMT, SRD5A2,
KLHDC3, MMGT1, YWHAB, AQP2, SLC60A1, PIP5K1A, CYB5R2, ZNF426, TANC2, CIT, GLT8D2, DNAI2, HSD17B4, GADD45A, MBOAT2, HOXA6, CFI, UTS2R, CD207, GMEB2, SATB2, POMGNT1, THOC1, SEMA3E, KATNAL1,
PINX1, CHGB, PURB, RALGAPA1, EIF3C, IL23A, CALHM2, ASAP1, NEIL1, UBL7, ANTXR2, NLN, KCNE3, ZNF322, MED14, HLA-A, LYG2, FEZF2, CAP1, MTERF1, DHX16, KLF15, RAP1GDS1, SMTNL1, FOS,
TRPA1, GRPEL2, NCALD, HMBS, SLC16A13, REG1B, LY6E, CXADR, CFAP36, H3C15, ATP8B2, VSIG4, TTC21B, HKDC1, TREML2, ADGRA1, OR13A1, PDE1A, PCDHA9, TNFSF18, BTG2, PPM1H, FGA, DNAH8, CAP2,
MEX3C, DKKL1, PIGH, HSF2BP, PPME1, GIPC1, BMF, USP2, SDHB, PDGFB, SMAP1, TPM3, SPATA2, IL17RA, RGS11, KCNIP3, TBC1D22B, YPEL1, FGF8, IREB2, MLLT3, SDK2, RAB33B, NUP85, TRAM1L1,
PAK5, WDR54, TRMT44, ITGAV, USP4, QRFPR, ARSI, SIX6, LOC100129924, PRKCB, ZSWIM5, GRM3, ATP6V1D, LARP6, LARP4B, BEST1, AMDHD1, ZNF606, ENGASE, PTK2, LGALS2, PCDHA12, NT5C, INTS13, DENND6A,
NDST1, HS3ST2, ATRX, KCNH5, KIAA0825, TSPYL1, DOLPP1, CHMP4C, KHDRBS3, ADRA1A, AP4E1, B3GALT2, NUDT4, ATP5F1D, ZGPAT, SYCP1, PSD3, BPIFB3, KLRG1, ROBO3, KANSL1L, SNX15, BORCS5, HNRNPR, OBP2B,
AGXT, DLG5, NDUFS4, TAGAP, UBE2W, EIF4A1, MSRB2, GIPC2, ART1, EGR3, TRAPPC3, KCTD17, PIP5K1C, OR14J1, DIRAS2, RUNX3, ADGRL1, RBM46, OR10W1, BRK1, GPR15, CBX1, MTO1, DCTN6, CCND2,
GPR161, JRKL, TMEM178A, SYT8, TAB2, GTSF1L, NIBAN2, PPAT, FOXG1, ROCK2, LACC1, TNFAIP6, GPD2, CD34, OSBPL3, UQCC4, RNF38, PDZD11, GNL3, SLC24A2, PCDHA3, FADD, BCL2L11, DCTN5, PPFIA3,
DTX4, COL5A1, ATP9B, MIDN, IFT70B, STK33, ZFYVE26, RIPOR1, ICA1, OSBPL10, ARF1, DKK3, PTPRE, PHAF1, MTFP1, STAT5A, IL38, THAP7, TWIST1, SKP2, KLF10, BHLHE40, OPN1SW, IGSF21, SOX8,
SEPTIN7, UBL4A, HHAT, MPP3, ZNF394, CDCA5, SGK2, DYRK2, NOP53, RPRM, CHRD, TNFAIP3, GLI3, SDHC, CTNND2, SELENOK, KLRG2, GZMH, MITD1, ARHGAP25, ZBTB16, SMYD1, ZNF438, DCAF5, PSMB3,
DCLK1, ADAMTS8, DTWD1, MBD1, DLGAP2, DMXL2, TDP1, KDM4C, LILRA5, MNMIP1, NUDT19, SLC15A5, MALSU1, SLAIN2, TTC9B, RTN1, LRRC19, BHLHA9, RBM18, PLPP2, KRT8, GSC2, CEP57

Low expression (676):
TCN2, DUSP13B, TAS2R38, NANOG, ZBTB49, ZMPSTE24, CD74, PTH, AVPR2, KCNK7, AGMO, GPRIN2, ANKRD65, MMP9, LDHC, INSL5, ITGA1, IRF1, ZSWIM3, FBLIM1, PLAAT5, GSAP, CSHL1, HSD17B14, APEX2,
SH2D1B, SPATA13, DLK1, RBP1, DNAJC1, CAV1, SPEM2, BBOX1, GAL, STEAP1, ELMO3, SEMA3D, ZNF780A, RIT2, COLEC12, PRR32, LIN9, GHR, DBX1, FAM227B, STYXL2, C1orf115, CMC2, ACE, ADAMTS12,
LRRC14B, PAWR, DSP, CNDP1, PAG1, SVOPL, FREM2, FAAP20, ATP6AP1, SPAG6, LSM10, LRCH1, SH2D1A, NMB, GLTPD2, EPHX1, ANKRD2, SAMHD1, SNAPIN, ANGPT1, HCK, CLK2, NELL1, TRARG1, LRMDA,
RFXANK, RBP3, MAP4K4, KCNE4, AMY2B, TEX12, NAGLU, ANKRD22, ISG15, D2HGDH, MYH14, ALKBH3, HCN3, USP18, QPRT, ESRP1, RNF224, MRPS22, PSTPIP1, NID1, IL24, ACAA2, S100A8, FCF1, TLR1,
METTL18, CFAP141, ERCC8, LILRB3, UBL5, LYPD8, SLC28A1, QRFP, PALB2, TLR8, RNF207, CNTLN, ZKSCAN8, OSM, RPP21, RCSD1, MRPS21, SHH, GBP2, CA13, MESP1, PEG10, TIGD4, FKBP11, AUNIP,
SLC22A8, MYO3B, IL2RA, CCNE2, SMAD6, GORASP2, QNG1, THAP2, XKR8, SCPEP1, CLHC1, CKB, ALS2, RIPK3, DNALI1, ADAMTS6, HDAC10, SARNP, HPGD, IGLON5, CRYBG2, KRT39, TMEM207, DIO1, MEP1B,
RASSF2, PTS, LEF1, NALCN, TNK1, NXNL2, MORN2, SLFNL1, POMT1, PPP1R13B, TAS1R2, CCDC8, IQCB1, CDHR1, PDE6D, C5AR2, RPS12, SNED1, EDEM1, MRPS28, MMP11, CD69, BPIFB1, VEGFD, IFIT1,
TMUB1, DNAJC5G, CHRM5, ARHGEF16, AIF1L, LIM2, SMARCD3, TXNRD3, PNPLA2, REC8, ZC2HC1C, CCDC78, MAP3K19, RPTN, DTNA, KIF26B, CDHR5, GMDS, RPL8, TFPI, TMTC1, RADIL, TMEM120B, GFI1B, RPL13A,
CAPZA1, HMGCS2, SMARCA2, ZNF711, PARVA, TRIM2, CAPN5, RAD51, CMTM7, SCAMP3, HOMER3, SERPINH1, GREM1, RLIG1, MYC, PRORP, TOP3B, MMRN2, RRAD, MORC4, CYSLTR1, SARDH, GARIN5A, EPPK1, SS18,
TMC7, TLN1, IQCK, SLC6A19, AKAP14, LGALS9B, NGDN, ZNF518A, SLC22A15, EIF3F, DNAJC21, ITGA10, NOC3L, BGN, NDUFAF2, CD320, DNAH7, CEP55, FAM216B, MAD2L1, CBLC, ACER1, TBC1D10C, SPO11, CD96,
COL11A1, PFN4, RPL30, SERPIND1, NPHS2, DACH1, PRMT6, NIPSNAP1, BCHE, OR51T1, OR6F1, PWWP3B, GIMAP4, HDAC2, ADGRF5, MYLK, CAPSL, MAGEB18, IDH2, CD48, CCNDBP1, ADCY10, TADA2B, PAX9, BEX3,
EBPL, ORMDL3, COL4A5, ADGRG4, B3GNT8, CNN1, PPCDC, ANGPTL4, FUT4, CHCHD2, APOOL, CDH17, F13A1, ADGRF3, PUDP, ARAP1, PLCB3, UPK1B, REX1BD, MYOM2, OR4C3, SPCS2, IGFBPL1, MPDU1, ADCY7,
GARIN2, TWSG1, DBI, FGD5, FASTK, KLF11, GLI1, POU2AF2, WDSUB1, CYP26A1, ZNF687, ELP3, TCEAL7, ATG7, C20orf173, IFRD2, ZDHHC12, CIB3, CDCP1, SMO, CDK5RAP1, RTKN2, ENTPD2, EPN3, FOSL1,
PLK3, NPBWR1, IGFBP2, CTSC, GPR45, C1orf53, SGPP1, MTUS1, NOTCH4, NDUFA7, CAVIN1, PCGF1, VAT1L, NCS1, TAP1, LRPAP1, MOSPD1, RHBDF2, CD5L, RREB1, PPM1N, RNF151, ZNF598, FBXW10, MARF1,
ABCC12, TMC4, GKAP1, CLCC1, AFM, ADGRG2, CUL7, MSX2, ACY3, CHTF18, GPR143, UMOD, IL6R, RAB29, CD79A, BTG1, AQP4, TTC21A, NSG1, LUM, B3GALT4, CALB2, POLK, NANOS2, LCOR,
EVX1, DNAJC19, DPY19L4, BATF2, MACROD2, VPS33B, SMIM8, ISOC1, SIGLEC9, TBCD, C22orf23, PRDM5, RFK, OR4M1, USP8, APOM, UPK3BL1, HOXD8, CCL19, MAGT1, SPP1, SREBF1, C2orf68, NECAB2, DNMT3B,
CASKIN2, FAM117A, SLC25A24, ZC2HC1B, RPL17, SYNC, METTL15, MYOF, KIF18A, SERPING1, TGIF2LX, THTPA, TRIOBP, MMUT, SPRY1, C11orf86, DRC10, KRT26, TRAM2, LYZL4, RAB2B, ALKBH1, CDH22, OR11H6, PHOX2A,
TXNDC5, HSPB1, TMCO4, HDC, SEC31B, CYTH1, C1orf198, HOOK3, CLTA, BBC3, MICU3, ARHGAP21, DCBLD1, CREBRF, LRRC8E, FGL1, CROCC, OGFOD2, HAUS8, TRPC4AP, PABPC4, TAS2R46, TEK, LYPD5, HAS1,
DUSP11, ZC3H8, ALKBH6, AHNAK, LIMK2, CD151, TGFBR2, GLMP, TREX1, DPP6, PRELP, HAP1, ZNF648, SLC4A4, DDX47, DNAJB12, SCARB1, KRTDAP, MCRIP2, ATRAID, BMX, OR2V2, LENG1, AMDHD2, ASCL1,
PIGF, PTPN13, APOBEC3B, NOXRED1, IKZF1, BCL2L12, VKORC1, CDC50B, TMPO, SYCP2, CYP2E1, SALL3, CCDC63, ANKRD13D, GLRA1, PLIN1, AOX1, GTF3C1, C9orf43, LRRC49, ZNF23, ZNF618, PRKDC, RGS3, ITGA2B,
MXRA8, LRSAM1, SAXO4, SLC26A2, ZNF462, CATSPER3, TSACC, SOX13, TBX21, C20orf96, DCK, TGFB3, ZAP70, NUCB1, HLA-DQA1, STBD1, CHID1, PPFIA1, BICC1, APOE, RALB, MAGEL2, PNPLA6, COL5A2, MID1,
SLC16A4, CHMP2A, BBS2, MEX3D, SHMT1, TOR1AIP1, E2F4, SYPL1, SLC39A12, TMEM171, SPATA21, RIMKLA, STK31, HUWE1, ACTR5, ZBTB24, KCTD9, H1-8, NLRC3, UGT2B28, SH3BP1, TRIM26, CCDC93, GPC3, SRD5A3,
NMUR1, SLC9A3, TMPRSS12, ZDHHC3, PPIH, MPST, RIN3, GFUS, P2RY10, FASTKD2, LAMA1, PRXL2A, OR52D1, CSRP2, KPNA7, SEC24C, FAM174C, USP19, FBXO43, TMEM234, PPIA, MAP2, HYPK, LAMB2, TMEM35A,
AAAS, AUH, ITIH5, CHRNE, CEP295NL, DRC3, ELOF1, CALML4, LGR5, DDX60, PGM5, HOXB3, ENKD1, ZSCAN22, SELENOV, ME1, GSTM2, ADPRH, BCLAF3, PCTP, NHS, PHACTR2, VAV1, IPO4, ZNHIT6,
TAOK3, LHFPL3, CATSPER1, NUDT1, ADAM28, WDPCP, LRRC58, ABHD3, EEA1, MRPL41, MGARP, MYOC, AP3S2, MKRN1, NFE2, LRRC27, ME2, CEP250, KDELR2, COL4A6, PDIK1L, RTRAF, KRT17, ASF1B, CTNNA3,
CCM2, SPARC, DBT, ILKAP, CDKAL1, VAMP3, TAFA5, RHOB, FAM199X, BPHL, LRRC46, SLC4A1, STMND1, RNF223, KRT14, CRPPA, CST3, FUNDC2, PARP4, ST8SIA2, POU2F1, FSD2, APC2, OR1D2, SPACA4,
SPEF2, TAF6, COLEC10, CAB39L, TRAPPC4, TBC1D4, ANXA2, C16orf95, SLC6A12, ZBBX, SEC16A, TICAM1, KDM8, THADA, CYP2U1, H2BC10, CFAP74, AHSG, CYGB, CIAO1, MIOX, CAMK2D, COX6B1, PLCH1, BPIFC,
RAX

Set: Anteromedial visual area, layer 6b
